Trichoderma asperellum: curated Gene Ontology annotations
Source: UniProt-GOA
Evidence codes: EXP inferred from experiment; ISS sequence or structural similarity

extracellular region (cellular component, GO:0005576)
- HFB2-6 (Class II hydrophobin 6): located in, ISS
- Hyd1 (Class I hydrophobin 1): located in, EXP PMID:20507444
